OVOL3 (ovo like zinc finger 3)
Homo sapiens, ChEA3 tissue library, cervix

Content: genes co-expressed with the factor in samples of this tissue

Co-expressed genes (300):
PRSS57, F2, IGFALS, GRIN3B, IL17C, C8G, SLC25A47, NMRK2, DNASE1L2, LSMEM2, CTB-147N14.4, LINGO3, MYBPC3, BEST2, MAMDC4, CATSPERD, CTB-147N14.7, DYNLT4, ALYREF, PABPN1L, GREP1, FUT5, RP11-20I23.3, HIPK4, GH1,
STPG3, CASKIN1, C19orf67, TRIM80P, CILP2, RP13-766D20.1, RSPH6A, THOC6, MYADML2, FBXL9P, MFRP, BHLHA9, SEMA3G, CDT1, GTSF1L, CDH16, TMEM235, CATSPERQ, PLEKHF1, PRR25, XXBAC-BPG111L9.11, ANTKMT, RPS2P52, RP5-1189B24.1, CYP2T1P,
BBC3, TAS1R3, PDIA2, ADRA2B, SMPD4P1, FZD9, PROB1, SHISA8, GH2, SLC16A3, CCDC78, PADI6, SLC7A5P1, GS1-393G12.13, RHBDL1, NPW, BGLAP, APC2, TMEM184A, GFUS, GPR62, SLC25A10, TRAPPC14, PTGER1, CRACR2B,
C3P1, SPSB2, VWA5B2, TBL3, CIAO3, MYO7B, TIGD5, CIMIP2A, PTCRA, TSNAXIP1, DUS1L, AP5B1, HAGHL, CICP11, COX6CP7, MYLK2, RP11-45M22.4, THAP7, PUSL1, NUBP2, RAB26, TNFRSF12A, LRRC14, RP11-496I2.8, FREY1,
JUNB, CTB-180A7.8, NTF6A, GJC2, TPRN, RP11-12A20.4, RP11-216L13.21, IER5L, PVALEF, GPT, UBALD1, FASTKD4, DNLZ, C8orf82, METRN, RGS9BP, AC083822.2, CTC-398G3.1, TENT5B, WDR73, NAPRT, FAM222A, GPR137, SLC39A13, LGR6,
GPS1, GFRA4, AJM1, TEDC1, RHOT2, RP11-216M21.1, PHB2, N4BP3, GTF2IP13, RP11-474C8.3, SLC33A2, LHB, CTD-2396E7.7, TRMT61A, ZNF646, ARMC7, THA1P, CICP8, LENG9, SHARPIN, GMPPB, JMJD4, HCFC1R1, CLIC3, AC002314.4,
ARHGAP23P1, RP11-44N21.2, RP11-154P18.2, FSCN2, MYCLP2, OR4D1, RNF225, ZFPM1, H2AC25, ABHD8, PMS2P2, MED6P1, KB-226F1.4, NTN3, AC026954.6, PRAP1, E4F1, PCYT2, BRICD5, B4GALNT2P1, EME2, FUT7, DAP3P1, HBZP1, SLC26A1,
TSSC4, RP11-452D2.2, TELO2, APRT, TMPRSS9, RCE1, PEX11G, AC005102.1, H4C2, PRMT2IP, SOCS3, TIMM29, MTND4P7, GPR152, MIEF2, IER2, DALRD3, DAPK3, CCDC154, NAGS, CICP3, TCAP, RANBP1, TRPM5, ATG2A,
PIM3, HSF1, TIMM44, BRD2, C1QTNF8, ABTB2, SSC4D, NAMPTP2, SLC7A10, CHTF18, CIMAP1B, CASKIN2, PYDC1, ART5, TOR2A, SLC52A2, CARD9, SLC22A6, LRFN4, ADAT3, TPGS1, ACTL10, H2AC4, XXBAC-BPG111L9.8, FUOM,
PAXX, TLE3, RP11-761B3.1, ASPSCR1, BRAT1, IRF2BP1, TMEM150A, MAFA, ABHD17A, EPOP, SPHK1, SPNS2, C16orf90, CTU2, UAP1L1, SBF1, BCAR1, YDJC, C19orf25, ZNF707, TLR9, AC007136.1, KLHL17, SNAPC4, ABHD14A-ACY1,
ACTN3, ZNF8-ERVK3-1, NDUFA3P2, H2AC7, HRH3, PEX6, PCNX3, RPUSD1, ZAN, H4C5, MYL5, NCAPH2, SMIM29, MIB2, APBA3, FAAP100, TBC1D3P6, IFRD2, WDR4, F12, PNKP, AC002310.13, EGLN2, OOSP1P1, FBXL6,
PNPLA2, NPAS1, H2AC11, ANKRD9, ALKBH2, NOTUM, GRK6, ZBTB48, MAP3K11, UNC13D, ZC3H3, LRRC8E, BP-2171C21.4, NT5C, SIRT7, SLC4A2, CTDSP1, RP11-330H6.5, RPL18AP2, SMPD2, SNAI1, AP5Z1, IFITM5, AC005559.3, HPS6
